Set: Mast-Cell Activation without Degranulation through KIT/F2R Signaling
Species: Homo sapiens
Database: Enrichr library Elsevier Pathway Collection
Set type: genes taking part in a curated pathway
Resource: http://www.transgene.ru/disease-pathways/

Genes (12):
F2R, AKT1, KITLG, NFKBIA, STAT5A, PTPN11, SRC, JAK2, IL6, KIT, F2, PDPK1
